Organism: Homo sapiens
Source: Harmonizome dataset Pathway Commons Protein-Protein Interactions
Set type: interacting protein
Association: protein-protein associations from low-throughput or high-throughput protein-protein interaction data
Measurement: association by data aggregation

Genes (856):
HLA-A, SYK, DDX21, CD82, HBG2, TAB2, CASC3, HSPA6, RPL35, TTLL12, COPA, HYOU1, ZYX, VCAN, SEPTIN11, SDF2, SNRPA1, KRT2, EMG1, PSMD11, KRT5, H2AZ2, STXBP3, YWHAG, HSPB1,
ACLY, H1-5, KRT18, NACA, PSMG1, EDC4, RUVBL2, MBNL1, GART, SPTBN1, RPL15, IPO4, H2AC25, HK2, MDN1, TUBB6, SND1, RPS20, STRAP, TAGLN2, GSTP1, RTRAF, GLRX3, LSM12, ACTC1,
GALE, PRKAR1B, EPN1, MYL12B, S100A7, CORO1C, DBN1, HMGB1, EEF1E1, RBM12, RPS28, RPL36, RCC1, SIPA1, VPS28, RPS16, COASY, DDX18, PFKL, RHOC, HNRNPL, SNRNP200, FKBP4, UBB, SRSF1,
H2BC14, INPPL1, TMEM43, YARS1, H2AC6, SNRPB, HMGA1, PSMA6, EVL, DNM2, PRKDC, KIDINS220, IMMT, EMD, AP2S1, TUBB4B, SLC3A2, PCM1, RPL32, CAPN1, SF3B3, EIF3K, KRT31, RNF126, MRPS6,
USP15, FBL, RALY, LARP1, HSPA8, NDUFA2, AFDN, ECPAS, MYH10, RPL14, IGF2BP1, TRAP1, H2BC12L, YWHAE, HNRNPK, OLA1, PPT1, HSPA1B, AKR7A2, SEC61A1, ITGB2, CORO1B, EIF4H, PGK1, PSMA7,
EFTUD2, PCNA, LDLR, DHX15, IMPDH2, MAGT1, EPRS1, PRMT5, MARS1, VARS1, CLTB, LONP1, CHMP4B, NTPCR, TXN, PTGES3, DLD, EEF2, PSMA2, ANKRD17, NOP58, FLNC, THOC2, GP1BB, HBA2,
ASNS, RPS15, ARCN1, BOLA2, AP2M1, COLGALT1, ILK, UTP18, ATP5ME, EEF1D, UBE2NL, TIAL1, PSMB5, HNRNPD, TFAM, KRT10, FLOT2, ELAVL1, NDUFA9, NSUN2, ATP5F1B, ITGB1, RTCB, RNH1, CKAP5,
HSPA13, FUBP3, HSP90AA1, LCP1, IPO7, RPA1, SF3B1, ACO2, MCM6, GMPS, TK1, COMT, DHX16, FDFT1, KHSRP, GTPBP4, FARSB, MCRIP2, ACTG1, GDI2, ITGA5, EIF3I, CALR, H3-4, SDF4,
KARS1, RHOA, RPL27A, TOP2A, PRKACG, TUBB, MRPS23, ABCE1, PCBP2, ALDH18A1, TCP1, MADCAM1, ANXA2, SNAP29, MRTO4, ARF1, SSBP1, XRCC6, RPS26, SERPINH1, MRPL13, EDEM3, DDX39B, RPL22, VCAM1,
ATXN2L, ACTBL2, ABCF1, PRDX6, EIF3A, PPP1CB, HSPG2, RBBP4, QKI, EMILIN1, TOR1AIP2, CD44, LRRC59, SNRNP70, BAG2, SNAP23, UBE2M, IPO5, HNRNPM, WDR36, HBZ, DNAJB11, AKR1C1, YWHAB, HEATR1,
TBC1D15, PAFAH1B3, RPS10, PPP1CC, RPS7, RBMX, CYCS, APOBEC3C, ACOT13, DECR1, UBC, GAR1, PDAP1, ATAD3A, S100A8, PRRC2C, XPO5, SET, RPL26, ALDH1B1, NDUFA5, PHF5A, MAP4, RPS25, PSMD3,
ADAM28, EWSR1, SF3A3, SNRPF, ST13, PSMB3, SMCHD1, RPSA, KRT9, RPL3, GANAB, TRIM28, VPS26A, RPL7A, USP39, CCT3, HSP90B1, NAPA, PSMA1, TPM3, PSMA3, RPL30, JAML, PTK2, SUPT5H,
SNRPD1, UBE2L3, PDCD6IP, PFDN2, SCRIB, FLNA, BAG6, SRC, CLGN, LGALS1, ARAP1, DDX17, H1-2, VIM, RPL21, ZW10, PSMD13, CSNK2A1, NUCLEOLIN, CPSF6, LMNB1, ARF5, MRPS34, HNRNPR, MCM7,
TUBB2A, TUBB2B, EFEMP1, DDX1, ITSN2, PRKAR1A, EIF3C, PPIL1, H2BC11, PDLIM5, ARF6, H3C15, RPL11, RSU1, RAB7A, PDHA1, IGF2BP3, ACTR3, PPP2CA, RPS18, KRT6A, DARS1, MOGS, PRKACB, SNRPA,
CLIC2, XRCC5, NCBP1, HADHA, TPR, H2BC13, PSMC5, H2AC1, EIF5B, PRPF8, MYL6, GNB1L, SNX3, FCGR2A, SEPTIN7, ATP5F1A, EED, NAT10, VASP, RPL24, ITGB7, CNOT1, ACACA, UBA52, BMP2K,
PABPC4, MYH9, RBM14, ALYREF, PPP1CA, C1QBP, SEC31A, HNRNPH3, ERLIN2, SART3, RCN2, ERP44, MEMO1, PFN1, FYN, BYSL, TUBA1C, RAB10, HNRNPA1, FUBP1, DAB2, NAA38, RPL4, TKT, NONO,
PDCD10, FEN1, PYCR1, CBX3, MCM4, AK2, GAPDH, LRBA, YTHDF2, MAPK1, PXN, RPL31, PKM, NDUFV2, SNRPD2, EIF4G1, PHGDH, TNPO1, PPP2CB, SEC24C, PPID, PUM1, RPL28, MYO18A, TUFM,
SSRP1, RAP2B, CSNK2B, PCBP1, CLNS1A, CHMP2A, PSMD2, NUP155, POLR1C, RPS5, PABPC1, STAT5B, NHP2, HNRNPA2B1, RPL18A, RPL10, RPS21, DNAJB1, HP1BP3, PYCR2, SYNCRIP, U2AF1, CAND1, CELF2, DDX5,
H2BC5, SEC22B, PHB2, SUB1, FLOT1, RPL38, G6PD, RPS14, ICAM4, JAM2, ALDOA, ESYT1, NECAP2, PRDX3, RPS15A, SAR1A, MACROD1, BZW2, SNRPD3, ANKHD1, H2AC4, SEH1L, HBG1, RPL17, SNU13,
SRI, EIF2S1, EIF3L, IGF2BP2, DIMT1, SLIRP, NUP205, HNRNPC, EIF5, RPS19, SARS1, XPO1, DIAPH1, APRT, YES1, PCMT1, UBL5, CAPNS1, SLC2A1, RSL1D1, RPS3A, PDIA6, H2AC13, PAICS, DNAJC7,
THBS1, SRSF9, RAB35, TOR1A, ATP5PO, PDIA5, EEF1B2, H3C2, DAZAP1, STX4, TTC9C, ILF2, U2AF2, VAPA, PTBP1, FAM133B, EPS15, CCAR1, DDX6, HBE1, PLEC, LRPPRC, FLNB, LYPLA2, DNAJC3,
SSB, PHB1, EIF3F, CDK1, RPS3, MPP1, TYMS, CD53, TFRC, GALK1, CCT6A, PSMC6, H3-3A, CD2AP, PTPN23, CCT4, PUF60, EEF1A1, SEPTIN2, YWHAZ, ACTN4, DDX42, NOP56, SFPQ, ABI1,
TOP1, AP2A1, EIF4E, PTPN11, SDCBP, EIF4G2, EIF4A1, POLR2C, PGAM5, SMARCA4, VCP, ARL2, RPS27A, BROX, PNP, PRMT1, CHD4, PRPF19, LYN, EIF6, CSNK1A1, RPS9, GNAI3, RPA2, RPS8,
NAA15, CCT5, HSPA7, UPF1, RAP1B, TCERG1, IST1, NAPG, IDI1, PSME3, SMAP2, H2BC15, CD47, SEC61B, ATP6V1B2, HNRNPA0, RPL13, NUP188, DHX30, CALU, RPS2, RPS6, CBL, RPL7, RAE1,
NARS1, NUP210, RBM3, ACTB, HNRNPA3, ILF3, SEPTIN9, CAP1, AHNAK, GNB1, KPNB1, H2BC9, MYL12A, CLIC1, PSMG2, TARDBP, SF1, KPNA2, PDCD6, RAC1, EIF3B, CTSD, RPS11, LPXN, NUDC,
PRPS2, CLIC5, LSM3, EIF3E, HSPH1, CCT2, FAU, RPLP0, CAPRIN1, AIMP2, GRB2, H2BC18, AARS1, BUB3, HDAC1, CTSH, TRAPPC3, ARPC3, RPL12, SRM, CAPZA1, PRDX1, NQO1, PSMD9, RPL19,
FN1, CHAF1B, RANBP1, ACAT1, RPS4X, CLTC, VAMP8, PRPF4, COPE, ACP1, ESYT2, GLUD1, PARP1, CNN2, MACF1, QARS, PPIA, TOMM34, HNRNPAB, RPS17, MSI2, YBX1, STON2, H2BC7, PRKACA,
SLC25A5, PSMB2, DYNC1H1, UBR4, ANP32B, PIN1, TXNDC5, SLC25A1, SDHB, LDHB, SEC23B, MATR3, UBE2N, RPL5, HMGB2, HIP1, PIK3R2, IGF2R, NUP93, CCT7, KRT8, CD81, ARF3, HNRNPDL, CACYBP,
BLVRB, RPL29, ACTR2, MIF, DDX47, LGALS8, PDHB, YWHAH, H1-3, PPP2R1A, LYPLA1, HNRNPH1, CAD, CFL1, APOE, TMPO, EPS15L1, STIP1, LMNA, GOLGA7, MRPS28, CSNK1A1L, COPB1, RPLP2, VPS35,
CLTA, RAB11B, LDHA, PA2G4, PSMB6, ARHGEF1, FERMT3, NDUFS3, PFKP, ARPC4, MCM5, TLN1, SUMF2, PES1, PAFAH1B2, EIF2S3, H1-10, ITGAV, KRT1, ADAM2, CD63, ERLIN1, RPL18, RPS24, LARS1,
ESD, HNRNPU, NPM1, AP2A2, CCT8, PSMA4, SCAP, PDCD5, ANXA1, SRP14, SRP9, ACSM3, HIP1R, CPNE1, HSPA5, KANK2, SDHA, RPN1, EIF4A3, AGFG1, RPS23, GCN1, MYL4, PICALM, HSP90AB1,
PI4KA, PRDX2, GSTK1, FUS, PPIH, VCL, HSPD1, LASP1, NUP214, CNBP, PMVK, HNRNPH2, IARS1, ATP5F1C, G3BP1, HNRNPF, RPL10A, RAN, RCC2, G3BP2, CSE1L, RPL23A, DDX3X, FSCN1, AP2B1,
VDAC2, MRPL43, NUDT21, DRG1, MAPRE1, PSMA5, TARS1, RPL13A, PSMB1, MCM2, KRT19, MDH2, FCGR2C, SAR1B, KRT16, PRKCB, MYBBP1A, PTK2B, MTREX, MCM3, RPL6, PELP1, TALDO1, GSTO1, DNMT1,
CAPZB, VDAC1, RPL8, UBAP2L, SNRPE, RHOB, SDF2L1, MSN, NDUFS1, ENO1, TIA1, RPS13, TGFB1I1, CPSF7, HSD17B10, STOM, H4C6, THBS2, TGM2, RAB5C, SRSF3, STMN1, RAC2, HSPE1, PSMD12,
RBM4, EPB41, YWHAQ, RPL23, IQGAP1, CRKL

Gene list: ITGA4
integrin, alpha 4 (antigen CD49D, alpha 4 subunit of VLA-4 receptor). The product of this gene belongs to the integrin alpha chain family of proteins. Integrins are heterodimeric integral membrane proteins composed of an alpha chain and a beta chain. This gene encodes an alpha 4 chain. Unlike other integrin alpha chains, alpha 4 neither contains an I-domain, nor undergoes disulfide-linked cleavage. Alpha 4 chain associates with either beta 1 chain or beta 7 chain. [provided by RefSeq, Jul 2008] (NCBI Entrez Gene Database, 3676)
Link: http://www.ncbi.nlm.nih.gov/gene/3676
